# ligand-gated channel activity

Organism: Homo sapiens
Source: Gene Ontology annotations
Aspect: molecular function
Evidence codes: IEA electronic annotation; ISS sequence or structural similarity

Enables the transmembrane transfer of a solute by a channel that opens when a specific ligand has been bound by the channel complex or one of its constituent parts.

Genes annotated directly (4):
- SLC1A5 (solute carrier family 1 member 5): enables, IEA
- KCNK1 (potassium two pore domain channel subfamily K member 1): enables, ISS; IEA
- BEST1 (bestrophin 1): enables, ISS; IEA
- KCNK2 (potassium two pore domain channel subfamily K member 2): enables, ISS; IEA

Further genes annotated to more specific terms (183):
ABCC8, ABCC9, ANO1, ANO10, ANO2, ANO4, ANO5, ANO6, ANO7, ANO8, ANO9, ANXA6, AQP1, AQP6, ASIC1, ASIC2, ASIC3, ASIC4, ASIC5, BEST2, BEST3, BEST4, BNIP1, CALHM1, CATSPER1,
CATSPER2, CATSPER4, CCDC51, CCT8L2, CFTR, CHRFAM7A, CHRNA1, CHRNA10, CHRNA2, CHRNA3, CHRNA4, CHRNA5, CHRNA6, CHRNA7, CHRNA9, CHRNB1, CHRNB2, CHRNB3, CHRNB4, CHRND, CHRNE, CHRNG, CLCA1, CLCA2, CLCA4,
CNGA1, CNGA2, CNGA3, CNGA4, CNGB1, CNGB3, GABRA1, GABRA2, GABRA3, GABRA4, GABRA5, GABRA6, GABRB1, GABRB2, GABRB3, GABRD, GABRE, GABRG1, GABRG2, GABRG3, GABRP, GABRQ, GABRR1, GABRR2, GABRR3,
GLRA1, GLRA2, GLRA3, GLRB, GRIA1, GRIA2, GRIA3, GRIA4, GRID1, GRID2, GRIK1, GRIK2, GRIK3, GRIK4, GRIK5, GRIN1, GRIN2A, GRIN2B, GRIN2C, GRIN2D, GRIN3A, GRIN3B, HCN1, HCN2, HCN4,
HTR3A, HTR3B, HTR3C, HTR3D, HTR3E, ITPR1, ITPR2, ITPR3, KCNA10, KCNE2, KCNH2, KCNH3, KCNH6, KCNH7, KCNJ1, KCNJ10, KCNJ11, KCNJ12, KCNJ13, KCNJ14, KCNJ15, KCNJ16, KCNJ18, KCNJ2, KCNJ3,
KCNJ4, KCNJ5, KCNJ6, KCNJ8, KCNJ9, KCNK18, KCNK6, KCNMA1, KCNMB1, KCNMB2, KCNMB3, KCNMB4, KCNN1, KCNN2, KCNN3, KCNN4, KCNT1, KCNT2, MCOLN1, MCOLN2, MCOLN3, P2RX1, P2RX2, P2RX3, P2RX4,
P2RX5, P2RX6, P2RX7, PACC1, PKD1L3, PKD2, PKD2L1, RYR1, RYR2, RYR3, SCNN1A, SCNN1B, SCNN1D, SCNN1G, SHROOM2, SLC17A7, SLC1A7, TMEM63A, TMEM63B, TMEM63C, TPCN1, TPCN2, TRPA1, TRPC3, TRPM2,
TRPM4, TRPM5, TRPM8, TRPV1, TTYH1, TTYH2, TTYH3, ZACN

Identifier: GO:0022834
Parent terms: is a gated channel activity
Child terms with annotated genes: ligand-gated monoatomic ion channel activity (185); transmitter-gated channel activity (63); monoatomic ion-gated channel activity (31); ATP-gated ion channel activity (9); intracellularly calcium-gated channel activity (18)
